Disease: autosomal dominant tubulointerstitial kidney disease 1
Species: Rattus norvegicus
Database: Alliance of Genome Resources disease annotations
Description: An autosomal dominant tubulointerstitial kidney disease characterized by elevated serum uric acid (hyperuricemia) due to low fractional excretion of uric acid, defective urinary concentrating ability, 'bland' urinary sediment, and progression to end-stage renal failure that has material basis in heterozygous mutation in the gene encoding uromodulin on chromosome 16p12.
Identifier: DOID:0061122
Synonyms: ADMCKD2; ADTKD1; familial gout-kidney disease; familial gouty nephropathy; familial juvenile gouty nephropathy; Familial Juvenile Hyperuricemic Nephropathy 1
Parent terms: is a autosomal dominant tubulointerstitial kidney disease; is a gout; is a cystic kidney disease
Evidence codes: IEA electronic annotation

Associated genes (1):
- Umod (uromodulin): implicated via orthology, IEA based on UMOD (Hsa)
